microRNA set: Zeb1
Species: Rattus norvegicus
Database: miEAA, miRTarBase mature

microRNAs (4):
- rno-miR-200a-3p
- rno-miR-200b-3p
- rno-miR-200c-3p
- rno-miR-429
